Metastatic Adrenal Gland Pheochromocytoma
Homo sapiens, DisGeNET, all sources

UMLS: C1708998
Class: Neoplastic Process

Score below 0.1, mostly text-mined (8):
SDHB, ATRX, MYC, SDHD, TP53, TSC2, SMUG1, MIR21
